Ghosal syndrome
Homo sapiens, Enrichr library Rare Diseases AutoRIF ARCHS4 Predictions

Set type: genes associated with a disease
Resource: https://amp.pharm.mssm.edu/geneshot/

Genes (200):
CYBA, IL4R, MYO1F, ARAP1, IL17RA, CRTC2, LYN, GRK6, MBL2, HLA-B, TBC1D2B, IL6R, SH3BP1, RAB35, MGAT1, PLEKHO2, NCF4, NCF2, MYO9B, CYP2C8, HCLS1, PIK3AP1, GRINA, SBNO2, IGF2R,
ANAPC2, TRAPPC10, ABCA7, TCIRG1, UPF1, TNIP1, ITIH4, ARHGAP30, PBX2, CSNK1G2, PIK3R5, CHPF2, IRF5, PARVG, CYTH4, APOA5, TLN1, CTSS, PTPN6, TYK2, RAPGEF1, APH1A, LAPTM5, C1RL, TATDN2,
PILRA, THEMIS2, SIGLEC9, FURIN, TLR2, RP5-966M1.6, SUN2, LCP1, AP5B1, KHNYN, EML3, GAK, ITGAX, CD14, RAB5C, EFHD2, ANXA11, SDF4, FBRS, ZYX, NOD2, ARHGAP4, TNFRSF1B, LAMP1, PRKCD,
ARRB2, GRN, BCL3, MYO1G, PLEKHM2, ZDHHC5, ATXN7L3, C8B, ITIH1, RIN3, MPEG1, ADCY7, HLA-A, FMNL1, LRP10, C3P1, PTK2B, RELT, LASP1, TRIM25, GNAI2, STK40, MAPKAPK2, SHKBP1, VSIR,
LRRC25, APOBR, TFEB, WAS, OGFR, SIRPA, GRK2, ISY1-RAB43, CTDSP1, PPP6R1, LILRB3, SZRD1, DENND4B, MSN, EHBP1L1, GPSM3, CTSZ, DOK3, LSP1, NRROS, TMEM127, TPP1, LGALS9, LRCH4, TFE3,
GAA, PPP1R9B, MAT1A, ARHGEF2, LILRB2, DOCK2, PSAP, TGFB1, SLC15A3, HPX, PLG, MOGS, CLCN7, EMILIN2, WDR81, TNFRSF14, ZNF710, NUCB1, MTND4P20, NCKAP1L, FGR, PPM1M, LRG1, SLC25A47, PLCB2,
SPI1, NBEAL2, VASP, ARHGAP45, HCK, WDR1, ELF4, DNM2, TGOLN2, USF2, RPS6KA1, F9, CHMP4B, FCGRT, SECTM1, SLC22A1, STXBP2, CYTH1, MAN2B1, C6, CYP2E1, C8A, GMIP, ALOX5, CMTR1,
PPP1R18, RELB, RASSF5, ADAM8, UNC93B1, NADK, CSK, KLF13, TOM1, STAT6, NFKB2, SMAP2, PACSIN2, CLASRP, PNPLA6, RXRA, SLC6A6, SEPTIN9, WIPF1, CYP2C9, FERMT3, C9, OSCAR, ORM1, CAPZB
